Organism: Homo sapiens
Source: Harmonizome dataset HuGE Navigator Gene-Phenotype Associations
Set type: phenotype
Association: gene-phenotype associations by automated GWAS curation
Measurement: genetic association by text-mining

Genes (192):
ABCB11, ABCB4, ABCC2, ACE, ACTG2, ADAM33, ADGRL3, ADIPOQ, ADIPOR2, ADRB1, ADRB2, ADRB3, AGER, AGT, ANGPT1, ANXA5, AOAH, APOA5, APOE, ATG16L1, ATP8B1, BRCA1, BRCA2, CAPN10, CAT,
CBS, CCL11, CCL3L1, CCL4L2, CDKAL1, COMT, CPB2, CRHBP, CRHR1, CRP, CSF2, CTLA4, CTNNA3, CTTN, CXCL8, CXCR1, CYP17A1, CYP1A1, CYP1A2, CYP1B1, CYP2A6, CYP2B6, CYP2C19, CYP2D6, CYP2E1,
CYP3A4, DAP3, DHFR, DPP10, DRD2, DRD4, EDIL3, ENPP1, EPHX1, ERAP1, ERAP2, ESR1, ESR2, F2, F5, FCGR1BP, FCGR2B, FGB, FGF19, FKBP5, FTO, FYN, GABRA6, GCK, GLO1,
GLRX, GPX1, GSTM1, GSTP1, GSTT1, HADHA, HAMP, HAVCR1, HBA1, HFE, HLA-A, HLA-B, HLA-C, HLA-DPA1, HLA-DQA1, HLA-DQB1, HLA-DRB1, HLA-DRB3, HLA-G, HMGA2, HSD11B2, HTR2B, HTR3A, HTR3B, HTR3C,
HTR3D, HTR3E, IFNGR2, IGF2, IL10, IL13, IL16, IL1RN, IL3, IL33, IL4, IL4R, IL5, IL6, JAK2, KDR, KHDC3L, KRT18P16, KRT18P42, LEP, LEPR, LNPEP, LPL, LTA, LVRN,
MAOA, MBL2, MEFV, MS4A2, MTHFR, MTNR1B, MTRR, MUC5AC, NLRP3, NLRP7, NOS1, NOS2, NPY, NQO1, NR1H4, NR1I2, NR2F1, NR3C1, OPN3, ORMDL3, PCK1, PDGFRA, PON1, PPARA, PPARG,
PPARGC1A, PTGDR, PTGS2, PTPRD, PTPRE, PWAR1, RAD50, RASA1, RETN, RFC1, RIOK2, SBNO1, SCGB1A1, SELP, SEMA6A, SERPINA1, SERPINA6, SERPINE1, SHMT1, SLC22A5, SLC2A2, SLC6A3, SLC6A4, SOD2, ST8SIA4,
STAT6, STK11, TACR1, TAP1, TBX21, TBXA2R, TCF7L2, TFRC, TGFB1, TNF, TPH1, TPH2, UCP2, UTS2, VDR, VEGFA, ZFR

Gene list: Pregnancy Complications
